Organism: Xenopus laevis
Source: Gene Ontology annotations
Aspect: biological process
Evidence codes: IDA direct assay

Genes annotated directly (1):
- shroom3.L (shroom family member 3 L homeolog): acts upstream of or within, IDA PMID:16987870

GO term: apical protein localization
Any process in which a protein is transported to, or maintained in, apical regions of the cell.
Identifier: GO:0045176
Synonyms: apical protein localisation; establishment and maintenance of apical protein localization; establishment and maintenance of protein localization in apical part of cell
Parent terms: is a intracellular protein localization
